SOX17 (SRY-box transcription factor 17)
Homo sapiens, ChEA3 tissue library, circulatory

Content: genes co-expressed with the factor in samples of this tissue

Co-expressed genes (300):
SPTBN2, SLC35E4, PREX1, TECPR1, FES, PPM1F, CDK9, TAOK2, PLEKHG5, AFAP1L1, SH3TC1, ARHGEF37, POLG, ACVRL1, FSCN1, DYSF, CRACDL, ZBED1, RGS3, PLCB3, NES, EHD4, SPTBN5, DHH, SCARF1,
HIP1R, ZBTB45P2, ZBTB45P1, TIE1, PCDH1, AC104650.1, ARVCF, PALD1, TKT, LMNA, OXCT2, FBXL19, DOCK6, SWAP70, CCM2L, CLDN5, CAVIN1, RGS12, GMPPB, RASIP1, ARHGAP4, THSD1, PPP4C, MID2, MMRN2,
PPP1R16B, C2CD4B, USP22, GALK1, AC093724.2, ARMC5, RP1-34B20.21, CLPB, ABHD17A, RELL1, FAM53B, ITGA10, DLL4, FMNL3, INTS5, H2AC19, MOV10L1, ADAM15, EFNB2, GUCD1, JAG2, TRIM65, KIF26A, OSBP2, PNPLA6,
MAP3K11, EVA1A, GLYCTK, TSPAN9, SLC7A11, L3MBTL3, PSORS1C1, ADORA2A, ZNF710, H3-7, FRMD5, INKA1, RABEP2, EFNB1, ZNF71, TDRD10, GNA11, VPS18, NOTCH4, PWWP2B, UNC45A, LETM1, PCDH12, CRK, TINAGL1,
PKN1, VPS51, NRARP, EGLN2, EEF2, NUDCD3, IGKV1OR-2, MAML3, TRAF7, ATP8B1, VCP, AIF1L, PLCG1, CDC42, TSPAN15, ACTN4, HYAL2, HSPG2, CCDC85C, H2AC20, HOMER3, MAN2C1, NBEAL2, ZNF74, CDH24,
WSCD1, RFX5, IFFO2, TOR4A, ARHGAP18, ZXDA, EPHB4, SIPA1, ALDH16A1, NOTCH1, NHERF2, ORAI2, SGSM3, GNAI2, NRROS, AC000078.5, UPF1, MAP3K3, TYK2, VIM, KIAA1671, H2BC13, TMEFF1, ABCA4, FLII,
THEM6, CORO1B, THAP12P3, BMP6, PLEKHG4, AARS2, H4C4, BCR, EIF4H, H4C14, CTNNB1, GRAPL, TMEM204, ZNF792, EPHB2, TNFRSF10C, CRACD, ZBTB17, H4C2, PRKCH, ATG4A, ARAP3, BRF1, H2BC11, SLC2A6,
LEMD2, TRIM47, STAB1, STK32B, S100A16, CRIP2, USF1, WDR37, TNPO1, EIF2B2, DNAJC5, NECAP2, DNM2, STK25, MXD4, HSPA12B, ST3GAL2, LYL1, FHOD1, PPP6R2, MECOM, SH2D3C, IRF6, FAHD1, CCDC88C,
SOX13, DIPK1B, SNRK, ZBTB42, PLXNA2, RACK1, H2AC6, FRMD4A, CDH5, CYP26C1, CTD-2302E22.5, CPSF1, FAM124B, XXBAC-BPG246D15.9, CCDC61, RP11-298A10.1, ZNF79, H2BC4, PNKP, AC012314.19, HECW2, H3C10, ESRRA, RHOBTB1, TRMT1,
HPS6, RNF144B, EFCC1, TNFRSF10B, BCL6B, FBLIM1, DOCK4, FAM43A, SEC14L1, ARRB1, MUS81, CTBP1, USHBP1, NPLOC4, PIAS4, STX6, AC109631.1, TNFRSF10A, SURF4, H4C8, H2AC4, ZNF205, CRIM1, PRKAR1B, NADSYN1,
RP11-295P22.2, TWF2, CTNNA1, DGKQ, CD93, PRNT, H4C13, H3C1, ZNF702P, SH3TC2, ITPKB, ZSWIM4, TAMALIN, TOMM40L, MAPK9, CPNE2, ZNF282, H2AC11, TMEM250, LIMK2, H2AC17, CDC37, LRRC8A, RALGDS, SNCG,
RP11-488L18.3, BBC3, ZNF672, PIR, GALE, FADD, XPNPEP1, MCAM, THSD7A, PREX2, MAPK12, CARD10, PACS2, CAPN11, TOX2, RP11-544M22.13, CYTH2, PDGFB, SH2B3, TMEM44, KLHL18, RP11-155N3.4, FRAT1, GFOD1, H3C15
